Organism: Mus musculus
Source: Mouse Genome Informatics, Mammalian Phenotype annotations of single-gene genotypes

Genes whose perturbation gives this phenotype (2):
- Pygm (muscle glycogen phosphorylase): Pygm<tm1.1Adru>/Pygm<tm1.1Adru> PMID:22730558
- Dmd (dystrophin, muscular dystrophy): Dmd<em1Eno>/Y PMID:29187645

Further genes annotated to more specific terms (62):
- Large1 (LARGE xylosyl- and glucuronyltransferase 1)
- Asah1 (N-acylsphingosine amidohydrolase 1)
- Bbs4 (Bardet-Biedl syndrome 4)
- Rps2 (ribosomal protein S2)
- Tcf20 (transcription factor 20)
- Prkaa2 (protein kinase, AMP-activated, alpha 2 catalytic subunit)
- Pdia4 (protein disulfide isomerase associated 4)
- Pitpnc1 (phosphatidylinositol transfer protein, cytoplasmic 1)
- Epc1 (enhancer of polycomb homolog 1)
- Lrig3 (leucine-rich repeats and immunoglobulin-like domains 3)
- Sgca (sarcoglycan, alpha (dystrophin-associated glycoprotein))
- Trub1 (TruB pseudouridine (psi) synthase family member 1)
- Dysf (dysferlin)
- Fkrp (fukutin related protein)
- Zdhhc13 (zinc finger, DHHC domain containing 13)
- Slc38a7 (solute carrier family 38, member 7)
- Cav3 (caveolin 3)
- Nos3 (nitric oxide synthase 3, endothelial cell)
- Sgcd (sarcoglycan, delta (dystrophin-associated glycoprotein))
- Zmpste24 (zinc metallopeptidase, STE24)
- Fcrl2 (Fc receptor like 2)
- Sbsn (suprabasin)
- Dhtkd1 (dehydrogenase E1 and transketolase domain containing 1)
- Sptbn2 (spectrin beta, non-erythrocytic 2)
- Ptprm (protein tyrosine phosphatase receptor type M)
- Romo1 (reactive oxygen species modulator 1)
- Cd300ld2 (CD300 molecule like family member D2)
- Barx2 (BarH-like homeobox 2)
- Itga7 (integrin alpha 7)
- Sgcg (sarcoglycan, gamma (dystrophin-associated glycoprotein))
- Rnf168 (ring finger protein 168)
- Capn3 (calpain 3)
- Birc6 (baculoviral IAP repeat-containing 6)
- Sirt3 (sirtuin 3)
- Slc28a3 (solute carrier family 28 (sodium-coupled nucleoside transporter), member 3)
- Gbe1 (1,4-alpha-glucan branching enzyme 1)
- Mxra7 (matrix-remodelling associated 7)
- Sync (syncoilin)
- Lmna (lamin A)
- Irf6 (interferon regulatory factor 6)
- Ascl5 (achaete-scute family bHLH transcription factor 5)
- Ghr (growth hormone receptor)
- Ighmbp2 (immunoglobulin mu DNA binding protein 2)
- Rnf208 (ring finger protein 208)
- Mpv17 (MpV17 mitochondrial inner membrane protein)
- Ano5 (anoctamin 5)
- Stim1 (stromal interaction molecule 1)
- Cul9 (cullin 9)
- Lrrk1 (leucine-rich repeat kinase 1)
- Agl (amylo-1,6-glucosidase, 4-alpha-glucanotransferase)
- Stmn2 (stathmin-like 2)
- Ubxn10 (UBX domain protein 10)
- Adcy1 (adenylate cyclase 1)
- Niban1 (niban apoptosis regulator 1)
- Col4a1 (collagen, type IV, alpha 1)
- Cst6 (cystatin E/M)
- C1qtnf3 (C1q and tumor necrosis factor related protein 3)
- Immt (inner membrane protein, mitochondrial)
- Trpm1 (transient receptor potential cation channel, subfamily M, member 1)
- Tmem41b (transmembrane protein 41B)
- Epb41 (erythrocyte membrane protein band 4.1)
- Ap4e1 (adaptor-related protein complex AP-4, epsilon 1)

Phenotype: increased creatine kinase level
increased level of the enzyme that catalyzes the reversible transfer of creatine to phosphocreatine
Identifier: MP:0020280
Synonyms: increased adenosine triphosphate-creatine transphosphorylase level; increased ATP:creatine N-phosphotransferase level; increased ATP:creatine phosphotransferase level; increased BB-CK; increased CK; increased CK-BB
Parent terms: is a increased enzyme/coenzyme level; is a abnormal creatine kinase level
Child terms with annotated genes: increased circulating creatine kinase level (63)
